nitric-oxide synthase complex
Macaca mulatta, Gene Ontology annotations

A protein complex which is capable of nitric-oxide synthase activity.

Identifier: GO:1903958
Parent terms: is a oxidoreductase complex
Aspect: cellular component
Evidence codes: IEA electronic annotation

Genes annotated directly (2):
- CYB5B (cytochrome b5 type B): part of, IEA
- CYB5R3 (cytochrome b5 reductase 3): part of, IEA
